# Delirium

Organism: Homo sapiens
Source: Enrichr library DisGeNET
Set type: genes associated with a disease
Resource: https://www.disgenet.org

Genes (44):
CYP3A5, IL17A, IL6, APOE, IGF1, ABCG2, CALM3, CCL4L2, ADAMTS10, PIK3CG, CXCL8, PIK3CB, CAMKMT, IL6R, CCL2, ABCB1, NLRP3, MTNR1B, IL10, TNF, IL1B, CCL4L1, CCL4, COMT, LIF,
SRPX, PIK3CD, KRIT1, CYP3A4, TH, GRN, PIK3CA, SLC6A3, NR3C1, DRD2, SOAT1, CALM2, HTR1A, SLC25A13, LMO3, IL1RN, PNN, DRD3, FBN1
